phosphorus metabolic process
Canis lupus familiaris, Gene Ontology annotations

The chemical reactions and pathways involving the nonmetallic element phosphorus or compounds that contain phosphorus.

Identifier: GO:0006793
Synonyms: phosphorus metabolism
Parent terms: is a metabolic process
Child terms with annotated genes: nucleoside triphosphate metabolic process (196); deoxyribonucleoside diphosphate biosynthetic process (3); deoxyribonucleoside diphosphate catabolic process (1); organophosphate metabolic process (796)
Aspect: biological process
Further genes annotated only to more specific terms: 794
Evidence codes: IEA electronic annotation

Genes annotated directly (3):
- INPP4A (inositol polyphosphate-4-phosphatase type I A): involved in, IEA
- DGKE (diacylglycerol kinase epsilon): involved in, IEA
- FIG4 (FIG4 phosphoinositide 5-phosphatase): involved in, IEA
